# PD139615

Organism: Homo sapiens
Source: Probes & Drugs

Targets (4):
- TGM3 (transglutaminase 3): covalent
- F13A1 (coagulation factor XIII A chain): covalent; biochemical pActivity 6.43
- TGM2 (transglutaminase 2): biochemical pActivity 6.75
- TGM1 (transglutaminase 1): biochemical pActivity 5.21
